# regulation of synaptic vesicle clustering (GO:2000807)

Organism: Mus musculus
Source: miEAA, GO Annotations indirect mature

microRNAs (9):
mmu-miR-466d-5p, mmu-miR-466k, mmu-miR-466i-5p, mmu-miR-297a-5p, mmu-miR-30e-5p, mmu-miR-223-3p, mmu-miR-466l-5p, mmu-miR-297c-5p, mmu-miR-297b-5p
